Organism: Schizosaccharomyces pombe
Source: PomBase single-locus phenotype annotations

Genes whose perturbation gives this phenotype (1):
- ecl1 (extender of chronological lifespan protein Ecl1): ecl1-C9S (amino_acid_mutation, Not assayed or wild type, cell growth assay) PMID:28160081

Phenotype: decreased zinc ion binding
A molecular function phenotype in which occurrence of zinc ion binding by a gene product (usually a protein) in a mutant is decreased. The affected gene product may be encoded by the mutated gene, or by a different gene.
Identifier: FYPO:0006333
Synonyms: decreased zinc binding; reduced zinc ion binding
Parent terms: is a abnormal molecular function; is a binding phenotype
